PMC9388621-41598 2022 17111 MOESM5 ESM.xlsx-UP Uniquechronic M3-symbol
Homo sapiens, Enrichr library Rummagene signatures

Study: PMC9388621
Set type: gene sets mined from supplementary tables of open-access papers
Resource: https://rummagene.com/

Labelled up (126):
- AIMP2 (aminoacyl tRNA synthetase complex interacting multifunctional protein 2)
- AQP5 (aquaporin 5)
- ARHGAP4 (Rho GTPase activating protein 4)
- ARPC5L (actin related protein 2/3 complex subunit 5 like)
- ASRGL1 (asparaginase and isoaspartyl peptidase 1)
- ATOX1 (antioxidant 1 copper chaperone)
- ATP6V0E1 (ATPase H+ transporting V0 subunit e1)
- ATP6V1B2 (ATPase H+ transporting V1 subunit B2)
- ATXN10 (ataxin 10)
- B3GNT5 (UDP-GlcNAc:betaGal beta-1,3-N-acetylglucosaminyltransferase 5)
- CACNG4 (calcium voltage-gated channel auxiliary subunit gamma 4)
- CAMK2A (calcium/calmodulin dependent protein kinase II alpha)
- CAP1 (cyclase associated actin cytoskeleton regulatory protein 1)
- CAPRIN2 (caprin family member 2)
- CASP14 (caspase 14)
- CD24 (CD24 molecule)
- CKAP4 (cytoskeleton associated protein 4)
- CSTB (cystatin B)
- DEGS2 (delta 4-desaturase, sphingolipid 2)
- DHX32 (DEAH-box helicase 32 (putative))
- DSC3 (desmocollin 3)
- DSG1 (desmoglein 1)
- EFL1 (elongation factor like GTPase 1)
- EIF1AX (eukaryotic translation initiation factor 1A X-linked)
- EIF1AY (eukaryotic translation initiation factor 1A Y-linked)
- EN1 (engrailed homeobox 1)
- ENDOD1 (endonuclease domain containing 1)
- EPHB3 (EPH receptor B3)
- EPS8L2 (EPS8 signaling adaptor L2)
- ETV2 (ETS variant transcription factor 2)
- ETV3 (ETS variant transcription factor 3)
- FAM81A (family with sequence similarity 81 member A)
- FBXO45 (F-box protein 45)
- FLVCR2 (FLVCR choline and putative heme transporter 2)
- GLTP (glycolipid transfer protein)
- GSTA1 (glutathione S-transferase alpha 1)
- GSTA2 (glutathione S-transferase alpha 2)
- GSTA3 (glutathione S-transferase alpha 3)
- GSTA5 (glutathione S-transferase alpha 5)
- GYG1 (glycogenin 1)
- HABP4 (hyaluronan binding protein 4)
- HEBP2 (heme binding protein 2)
- HERC3 (HECT and RLD domain containing E3 ubiquitin protein ligase 3)
- HSPB8 (heat shock protein family B (small) member 8)
- IFI27 (interferon alpha inducible protein 27)
- IFI27L1 (interferon alpha inducible protein 27 like 1)
- IFI27L2 (interferon alpha inducible protein 27 like 2)
- IFNLR1 (interferon lambda receptor 1)
- IL36A (interleukin 36 alpha)
- IL36G (interleukin 36 gamma)
- IVNS1ABP (influenza virus NS1A binding protein)
- KBTBD2 (kelch repeat and BTB domain containing 2)
- KLC3 (kinesin light chain 3)
- KLHL18 (kelch like family member 18)
- KLK13 (kallikrein related peptidase 13)
- LPO (lactoperoxidase)
- LYPD3 (LY6/PLAUR domain containing 3)
- MAP2 (microtubule associated protein 2)
- MAPK13 (mitogen-activated protein kinase 13)
- MARK4 (microtubule affinity regulating kinase 4)
- METRNL (meteorin like, glial cell differentiation regulator)
- MRPS25 (mitochondrial ribosomal protein S25)
- MSMO1 (methylsterol monooxygenase 1)
- MXD1 (MAX dimerization protein 1)
- MYL6 (myosin light chain 6)
- NFKBIZ (NFKB inhibitor zeta)
- NME1 (NME/NM23 nucleoside diphosphate kinase 1)
- NT5C2 (5'-nucleotidase, cytosolic II)
- OTUB2 (OTU deubiquitinase, ubiquitin aldehyde binding 2)
- PCSK1N (proprotein convertase subtilisin/kexin type 1 inhibitor)
- PERP (p53 apoptosis effector related to PMP22)
- PEX11A (peroxisomal biogenesis factor 11 alpha)
- PIAS2 (protein inhibitor of activated STAT 2)
- PKP4 (plakophilin 4)
- PLCD1 (phospholipase C delta 1)
- PLS3 (plastin 3)
- PPP1R2 (protein phosphatase 1 regulatory inhibitor subunit 2)
- PPP1R2B (PPP1R2 family member B)
- PPP1R2P1 (protein phosphatase 1 regulatory inhibitor subunit 2 pseudogene 1)
- PPP2R5A (protein phosphatase 2 regulatory subunit B'alpha)
- PRSS27 (serine protease 27)
- PSORS1C2 (psoriasis susceptibility 1 candidate 2)
- PXK (PX domain containing serine/threonine kinase like)
- RALGPS2 (Ral GEF with PH domain and SH3 binding motif 2)
- RASSF5 (Ras association domain family member 5)
- RBKS (ribokinase)
- RCOR1 (REST corepressor 1)
- RHOA (ras homolog family member A)
- RND3 (Rho family GTPase 3)
- SACK1B (scaffolding CK1 anchoring protein B)
- SACK1G (scaffolding CK1 anchoring protein G)
- SARS1 (seryl-tRNA synthetase 1)
- SEPTIN8 (septin 8)
- SERPINB13 (serpin family B member 13)
- SERPINB8 (serpin family B member 8)
- SEZ6 (seizure related 6 homolog)
- SHB (SH2 domain containing adaptor protein B)
- SLC25A25 (solute carrier family 25 member 25)
- SLC30A1 (solute carrier family 30 member 1)
- SLC44A3 (solute carrier family 44 member 3)
- SLC52A3 (solute carrier family 52 member 3)
- SLURP1 (secreted LY6/PLAUR domain containing 1)
- SMOX (spermine oxidase)
- SORD (sorbitol dehydrogenase)
- SPRYD7 (SPRY domain containing 7)
- STARD10 (StAR related lipid transfer domain containing 10)
- STK38L (serine/threonine kinase 38 like)
- STRN (striatin)
- SUCO (SUN domain containing ossification factor)
- TM4SF1 (transmembrane 4 L six family member 1)
- TMEM125 (transmembrane protein 125)
- TMEM14A (transmembrane protein 14A)
- TMEM54 (transmembrane protein 54)
- TNNC1 (troponin C1, slow skeletal and cardiac type)
- TOR1AIP2 (torsin 1A interacting protein 2)
- TRAF3IP2 (TRAF3 interacting protein 2)
- TUBA1A (tubulin alpha 1a)
- TUBG1 (tubulin gamma 1)
- UBE2M (ubiquitin conjugating enzyme E2 M)
- UCHL3 (ubiquitin C-terminal hydrolase L3)
- VSIR (V-set immunoregulatory receptor)
- WDR47 (WD repeat domain 47)
- WFDC5 (WAP four-disulfide core domain 5)
- YME1L1 (YME1 like 1 ATPase)
- ZDHHC13 (zDHHC palmitoyltransferase 13)
- ZDHHC21 (zDHHC palmitoyltransferase 21)
